# regulation of nuclear cell cycle DNA replication

Organism: Gallus gallus
Source: Gene Ontology annotations
Aspect: biological process
Evidence codes: IEA electronic annotation

Any process that modulates the frequency, rate or extent of The DNA-dependent DNA replication that occurs in the nucleus of eukaryotic organisms as part of the cell cycle.

Genes annotated directly (2):
- AICDA (activation induced cytidine deaminase): involved in, IEA
- DACH1 (dachshund family transcription factor 1): involved in, IEA

Further genes annotated to more specific terms (5):
- ATRX (ATRX, chromatin remodeler)
- DBF4 (DBF4 zinc finger)
- DBF4B (DBF4 zinc finger B)
- GMNN (geminin DNA replication inhibitor)
- INO80 (INO80 complex subunit)

Identifier: GO:0033262
Synonyms: regulation of DNA replication involved in S phase; regulation of DNA replication involved in S-phase
Parent terms: is a regulation of cell cycle process; is a regulation of DNA-templated DNA replication
Regulates: regulates nuclear DNA replication
Child terms with annotated genes: positive regulation of nuclear cell cycle DNA replication (4); negative regulation of nuclear cell cycle DNA replication (1); regulation of mitotic cell cycle DNA replication (1)
